Organism: Homo sapiens
Source: Harmonizome dataset KEGG Pathways
Set type: pathway
Association: protein-pathway associations from curated pathways
Measurement: association by literature curation

Genes (18):
BUD23 CARM1 DHRS1 DHRS2 DHRS3 DHRS7 DHRSX HEMK1 LCMT1 LCMT2 METTL2B METTL6 PRMT2 PRMT3 PRMT5 PRMT6 PRMT7 PRMT8

Set: naphthalene and anthracene degradation
